Organism: Homo sapiens
Source: Rat Genome Database disease ontology annotations
Evidence codes: EXP inferred from experiment; IAGP association of genotype and phenotype

Genes annotated directly (4):
- FZD4 (frizzled class receptor 4): EXP from CTD; IAGP from ClinVar; IAGP from OMIM; 4 more
- LRP5 (LDL receptor related protein 5): EXP from CTD; IAGP from ClinVar PMID:11719191; IAGP from ClinVar PMID:15024691; 7 more
- PRSS23 (serine protease 23): IAGP from ClinVar PMID:28492532
- ZNF408 (zinc finger protein 408): IAGP from ClinVar PMID:23716654

Disease: exudative vitreoretinopathy 1
An exudative vitreoretinopathy that has material basis in heterozygous mutation in the FZD4 gene on chromosome 11q14.2.
Identifier: DOID:0111412
Synonyms: Criswick-Schepens syndrome; EVR1; familial exudative vitreoretinopathy, autosomal dominant; FEVR, autosomal dominant; FZD4-RELATED DISORDERS
Parent terms: is a exudative vitreoretinopathy; is a autosomal dominant disease
